Organism: Saccharomyces cerevisiae S288C
Source: Gene Ontology annotations
Aspect: molecular function
Evidence codes: IBA biological aspect of ancestor; IDA direct assay; IEA electronic annotation; IMP mutant phenotype

Genes annotated directly (7):
- GCY1 (glycerol 2-dehydrogenase (NADP(+)) GCY1): enables, IDA PMID:17962934; IEA
- TSC13 (trans-2-enoyl-CoA reductase (NADPH) TSC13): enables, IMP PMID:11113186
- ARI1 (carbonyl reductase (NADPH-dependent) ARI1): enables, IDA PMID:14574691; IEA
- MIA40 (Mia40p): enables, IMP PMID:22990235
- CYC2: enables, IDA PMID:16207709; IEA; IBA
- ENV9 (Env9p): enables, IDA (part of lipid droplet organization; occurs in lipid droplet) PMID:28540421
- ORA1: enables, IDA PMID:17962934; IBA

Genes annotated directly: enables, IEA (109):
GDH3, FMP46, AIM14, ADI1, RFS1, MCR1, ADH4, PRO2, ADH6, IMD1, ALD4, MAN2, MSC7, PST2, PGA3, HFD1, COB, MTR4, XYL2, YLR460C, IRC15, RNR2, MDH3, ADH7, FRE7,
ALD6, OSM1, ALD3, AST2, ADH3, YCR102C, AIF1, GLT1, ADH1, SDH9, SOR1, TSA1, TRR1, AST1, ILV5, ALO1, CBR1, YDL124W, HBN1, ALD5, MET5, GRE3, FRE4, JLP1, LPD1,
FRD1, BDH2, FET3, IMD3, SDH2, GLR1, YPR1, FET5, FRM2, UGA2, FRE1, SFA1, ZTA1, DOT5, OYE3, TRR2, FRE2, GMC1, GRX8, ARA2, YHB1, LOT6, RNR4, YNL134C, GDH2,
FRE6, GRE2, YGL039W, FRE8, AHP1, HOM6, IMD2, SDH1, TSA2, AIM17, COX2, GDH1, MDH2, IMD4, SOR2, FRE5, ADH5, FRE3, ALD2, MDH1, BI3, OYE2, YJR096W, PRX1, NCP1,
YDR541C, AIM33, DSF1, ARA1, PUT2, BDH1, BI2, CYB2, ADH2

Genes annotated directly: enables, IBA (12):
- COQ6 (putative N,N-dimethylaniline monooxygenase COQ6)
- PAM1 (Pam1p)
- OSI1 (Osi1p)
- YML131W (uncharacterized protein)
- YIM1 (Yim1p)
- YMR315W (uncharacterized protein)
- ERG11 (sterol 14-demethylase)
- OSW2 (Osw2p)
- SVL3 (Svl3p)
- RIP1 (ubiquinol--cytochrome-c reductase catalytic subunit RIP1)
- YDL144C (uncharacterized protein)
- ERG5 (C-22 sterol desaturase)

Genes annotated directly: enables, IEA; IBA (7):
ARH1, MET10, TAH18, FMS1, NDI1, NDE1, NDE2

Further genes annotated to more specific terms (203):
MAE1, OLE1, DUS1, BNA4, YGL185C, AI4, MXR1, ARO2, KGD4, CCP1, MTD1, HYR1, KGD1, IDP3, ERG4, FAS2, YCP4, SDH3, MPD1, GPX1, HOM2, TDA5, TYR1, ERG3, BNA2,
ERV1, PUT1, DLD2, HEM14, GTO1, COA6, CAT5, PBR1, LEU2, ERG27, YKL107W, OST6, QCR9, DLD1, SRX1, CTT1, CUP1-1, YGL159W, PAN5, YAH1, SRL4, YBP2, HIS4, FAS1, KTI11,
SER33, SER3, GRX2, AAD15, QCR6, COX15, YPL113C, NRE1, IDH2, LYS1, COX4, MRP1, PDB1, COX7, YDL114W, DFG10, DUS3, QCR2, YNL234W, AYR1, COX1, AAD4, AAD3, GPD2, DUS4,
LYS2, QCR10, HMX1, CTA1, CUP1-2, COX3, ARR2, GND2, ETR1, YJR154W, HEM13, LIA1, SOD2, FOX2, SPS19, SUR2, ARG56, MET12, GOR1, CIR2, IRC24, RNR3, YGR017W, IDP2, MET8,
HMG2, GRX1, COX5B, AAD10, AI3, CBS2, RSM26, BIO1, ADE3, GRX4, IDP1, SCS7, MET16, GND1, DMO2, SOD1, COX9, JHD2, ERG24, GRX7, PDI1, PDX3, PRO3, MPO1, COR1,
GPD1, TDH2, TDH3, FDH1, TPA1, AI5_ALPHA, FMO1, GCV2, JHD1, ECM4, COX5A, DLD3, YFH1, ERV2, RIB7, YBP1, ERG1, YLL056C, ARO1, OST3, EPS1, QCR7, TRX1, COX8, GTT1,
GRX3, GPX2, YKL069W, KGD2, SMM1, ERO1, TDH1, RPH1, OAR1, TRX3, LYS12, SDH4, MIS1, BNA1, POX1, URA1, EUG1, DFR1, MET13, MPD2, HHT2, IFA38, YPR127W, COX6, AI2,
RNR1, ERG25, GRX6, QCR8, PDA1, CYT1, URE2, COX13, TRX2, IRC21, YPL088W, LYS9, GIS1, IDH1, SHH4, COX12, DIT2, ZWF1, AAD14, YJR149W, TSC10, GRX5, GUT2, YAR075W, MXR2,
HHT1, HMG1, ERG26

GO term: oxidoreductase activity
Catalysis of an oxidation-reduction (redox) reaction, a reversible chemical reaction in which the oxidation state of an atom or atoms within a molecule is altered. One substrate acts as a hydrogen or electron donor and becomes oxidized, while the other acts as hydrogen or electron acceptor and becomes reduced.
Identifier: GO:0016491
Synonyms: redox activity
Parent terms: is a catalytic activity
Child terms with annotated genes: monooxygenase activity (14); steroid dehydrogenase activity (3); oxidoreductase activity, acting on CH-OH group of donors (90); oxidoreductase activity, acting on the CH-CH group of donors (27); oxidoreductase activity, acting on the CH-NH2 group of donors (8); oxidoreductase activity, acting on the CH-NH group of donors (16); oxidoreductase activity, acting on NAD(P)H (32); oxidoreductase activity, acting on other nitrogenous compounds as donors (3); oxidoreductase activity, acting on a sulfur group of donors (41); oxidoreductase activity, acting on a heme group of donors (16); oxidoreductase activity, acting on diphenols and related substances as donors (10); oxidoreductase activity, acting on peroxide as acceptor (15); oxidoreductase activity, acting on single donors with incorporation of molecular oxygen (5); oxidoreductase activity, acting on paired donors, with incorporation or reduction of molecular oxygen (25); oxidoreductase activity, acting on superoxide radicals as acceptor (6); oxidoreductase activity, acting on metal ions (15); oxidoreductase activity, acting on CH or CH2 groups (6); oxidoreductase activity, acting on iron-sulfur proteins as donors (3); oxidoreductase activity, acting on the aldehyde or oxo group of donors (29); oxidoreductase activity, acting on phosphorus or arsenic in donors (1); dioxygenase activity (14)
